Organism: Mus musculus
Source: Mouse Genome Informatics, Mammalian Phenotype annotations of single-gene genotypes

Genes whose perturbation gives this phenotype (2):
- Cdkn1c (cyclin dependent kinase inhibitor 1C): Cdkn1c<tm1Kat>/Cdkn1c<+> PMID:10731669
- Comt (catechol-O-methyltransferase): Comt<tm1Kara>/Comt<tm1Kara> PMID:18469803

Phenotype: short gestation period
decrease in the average duration of a pregnancy
Identifier: MP:0002294
Synonyms: decreased gestation length
Parent terms: is a abnormal gestational length
